Disease: primary sclerosing cholangitis
Species: Drosophila melanogaster
Database: Alliance of Genome Resources disease annotations
Description: A sclerosing cholangitis characterized by fibroobliterative inflammation of the biliary tract, leading to cirrhosis and portal hypertension.
Identifier: DOID:0060643
Synonyms: primary sclerosing cholangitides; PSC
Parent terms: is a sclerosing cholangitis
Evidence codes: IEA electronic annotation

Associated genes (6):
- AkhR (Adipokinetic hormone receptor): marker via orthology, IEA based on GNRHR (Hsa)
- CG10226 (uncharacterized protein): implicated via orthology, IEA based on Abcb4 (Mmu)
- Hr96 (Hormone receptor-like in 96): marker via orthology, IEA based on VDR (Hsa)
- Mdr49 (Multi drug resistance 49): implicated via orthology, IEA based on Abcb4 (Mmu)
- Mdr50 (Multi drug resistance 50): implicated via orthology, IEA based on Abcb4 (Mmu)
- Mdr65 (Multi drug resistance 65): implicated via orthology, IEA based on Abcb4 (Mmu)
